Organism: Caenorhabditis elegans
Source: WormEnrichr library GO Biological Process GeneRIF Predicted zscore
Set type: genes predicted for the term from their co-expression with genes already linked to it

Genes (200):
acs-13 age-1 aka-1 athp-2 B0511.12 brf-1 C01F1.6 C04B4.2 C17H11.2 C27C12.3 C27D9.1 C50B6.3 C50E3.5 C50F2.2 cbd-1 cdc-25.1 cdc-48.1 ced-3 cgh-1 cnk-1 cpg-1 crml-1 cyld-1 D1044.6 dab-1
daf-18 dagl-2 daz-1 dcap-2 deps-1 dgk-4 dnj-5 dock-11 egg-3 egg-6 ent-5 era-1 F02E8.4 F13B12.6 F19B10.5 F23D12.2 F26G1.1 F31F6.1 F31F6.2 F31F6.3 F35G2.1 F41H10.3 F45F2.10 F46B6.5 F48A11.4
F53C11.5 F55A11.7 F55A12.5 F56C9.10 F56C9.3 fbxa-170 fsn-1 gei-17 gex-5 gla-3 gld-3 gld-4 gldi-3 glp-1 gls-1 gon-14 gon-4 gyg-2 hmp-2 hrde-1 hxk-1 ikke-1 ima-2 ing-3 jmjd-2
K09E3.7 K12D12.5 kin-18 kin-4 lag-1 larp-5 lat-1 lin-36 lin-45 lotr-1 M01B12.4 M106.2 maco-1 mask-1 mbk-2 meg-1 meg-2 meg-3 meg-4 mes-1 mex-1 mex-5 mex-6 mig-5 mip-2
mre-11 mrp-4 mrp-7 mtm-3 nfx-1 nhl-2 nhr-71 nos-3 npp-14 npp-7 npp-8 npp-9 num-1 oops-1 orc-1 osta-3 pak-2 par-3 pgap-1 pgm-3 picc-1 pie-1 plin-1 pos-1 pqn-20
pqn-59 prom-1 ptc-1 ptr-2 puf-11 puf-3 puf-5 puf-6 puf-7 pup-2 pzf-1 R04D3.3 R05H10.3 R09A8.2 rad-54.L rbg-3 rcor-1 rev-3 rict-1 rml-1 rnp-8 rskn-1 samp-1 sel-5 set-14
slfl-5 spn-4 sqv-5 srgp-1 sumv-1 sup-17 supr-1 sur-2 szy-4 T11G6.5 T13F2.6 T23B12.6 tag-266 tbc-2 tbc-20 tbp-1 tbx-36 tdc-1 tlk-1 tol-1 trcs-1 trcs-2 ttc-17 uba-1 unc-40
unc-71 usip-1 vab-1 W05F2.3 W06B4.1 wago-1 wdr-20 wdr-5.3 wee-1.3 wnk-1 xnd-1 xpo-1 Y18D10A.11 Y50D4C.6 Y50D7A.8 Y73B3A.1 zer-1 zif-1 ZK524.4 ZK616.5 ZK688.5 znf-236 ztf-1 ztf-8 zyg-11

Gene list: regulation of translation (GO:0006417)
